GO term: negative regulation of ripoptosome assembly involved in necroptotic process
Species: Rattus norvegicus
Database: Gene Ontology annotations
Description: Any process that stops, prevents or reduces the frequency, rate or extent of ripoptosome assembly involved in a necroptotic process.
Identifier: GO:1902443
Synonyms: down regulation of ripoptosome assembly involved in necroptosis; down-regulation of ripoptosome assembly involved in necroptosis; downregulation of ripoptosome assembly involved in necroptosis
Parent terms: is a negative regulation of protein-containing complex assembly
Regulates: negatively regulates ripoptosome assembly involved in necroptotic process
Aspect: biological process
Evidence codes: ISO sequence orthology

Genes annotated directly (2):
- Birc2 (baculoviral IAP repeat-containing 2): acts upstream of or within, ISO
- Map3k7 (mitogen activated protein kinase kinase kinase 7): acts upstream of or within, ISO
